# EZH2 22144423 ChIP-Seq EOC Human

Organism: Homo sapiens
Source: Enrichr library ChEA 2022
Set type: target genes near binding peaks of a transcription factor in ChIP experiments
Resource: https://maayanlab.cloud/chea3/

Genes (34):
- CACNA1B (calcium voltage-gated channel subunit alpha1 B)
- CACNG2 (calcium voltage-gated channel auxiliary subunit gamma 2)
- CAMTA1 (calmodulin binding transcription activator 1)
- CDH4 (cadherin 4)
- CHST8 (carbohydrate sulfotransferase 8)
- DNAH8 (dynein axonemal heavy chain 8)
- EBF2 (EBF transcription factor 2)
- ENTHD1 (ENTH domain containing 1)
- GABBR2 (gamma-aminobutyric acid type B receptor subunit 2)
- GPM6B (glycoprotein M6B)
- GRIK3 (glutamate ionotropic receptor kainate type subunit 3)
- GRIK4 (glutamate ionotropic receptor kainate type subunit 4)
- ITGA8 (integrin subunit alpha 8)
- KALRN (kalirin RhoGEF kinase)
- KCNIP1 (potassium voltage-gated channel interacting protein 1)
- KCNJ6 (potassium inwardly rectifying channel subfamily J member 6)
- KCNQ1 (potassium voltage-gated channel subfamily Q member 1)
- KIF26B (kinesin family member 26B)
- MYOM2 (myomesin 2)
- NLRP11 (NLR family pyrin domain containing 11)
- NLRP4 (NLR family pyrin domain containing 4)
- NLRP5 (NLR family pyrin domain containing 5)
- PAX5 (paired box 5)
- PAX7 (paired box 7)
- PEBP4 (phosphatidylethanolamine binding protein 4)
- PHF21B (PHD finger protein 21B)
- PKNOX2 (PBX/knotted 1 homeobox 2)
- PLXNA4 (plexin A4)
- PRDM16 (PR/SET domain 16)
- PRKCB (protein kinase C beta)
- SDK2 (sidekick cell adhesion molecule 2)
- SLIT3 (slit guidance ligand 3)
- ZBTB16 (zinc finger and BTB domain containing 16)
- ZNF536 (zinc finger protein 536)

Study: PMID:22144423
